Organism: Xenopus laevis
Source: Alliance of Genome Resources disease annotations
Evidence codes: IEA electronic annotation

Associated genes (1):
- abcc2.L (ATP binding cassette subfamily C member 2 L homeolog): implicated via orthology, IEA based on ABCC2 (Hsa)

Disease: drug-induced hepatitis
Liver disease lasting six months or more, caused by an adverse drug effect. The adverse effect may result from a direct toxic effect of a drug or metabolite, or an idiosyncratic response to a drug or metabolite.
Identifier: DOID:2044
Synonyms: chronic hepatitis, drug-induced; chronic hepatitis, drug-related; Drug-Induced Hepatitides; Drug-Induced Liver Injury, Chronic
Parent terms: is a Chemical and Drug Induced Liver Injury; is a Chronic Hepatitis
